Organism: Rattus norvegicus
Source: Rat Genome Database disease ontology annotations
Evidence codes: ISO sequence orthology

Genes annotated directly (1):
- Duox2 (dual oxidase 2): ISO from CTD; ISO from OMIM; ISO from ClinVar PMID:12110737

Disease: thyroid dyshormonogenesis 6
A familial thyroid dyshormonogenesis that has material basis in homozygous or compound heterozygous mutation in DUOX2 on chromosome 15q21.1.
Identifier: DOID:0112189
Synonyms: congenital hypothyroidism due to dyshormonogenesis 6; DUOX2-RELATED CONDITION; DUOX2-RELATED DISORDERS; genetic defect in thyroid hormonogenesis 6; TDH6
Parent terms: is a autosomal recessive disease; is a familial thyroid dyshormonogenesis
